Disease: eumycotic mycetoma
Species: Rattus norvegicus
Database: Rat Genome Database disease ontology annotations
Description: A dermatomycosis that effects skin and subcutaneous tissue located in foot, located in trunk, located in buttocks, located in eyelids, located in lacrimal glands, located in paranasal sinuses, located in mandible, located in scalp, located in neck, located in perineum, or located in testes and has symptom sinus discharge and results in formation of nodules.
Identifier: DOID:13078
Synonyms: actinomycetoma; actinomycetomas; eumycetoma; Eumycetomas; Madura Foot; maduromycosis
Parent terms: is a subcutaneous mycosis; is a dermatomycosis; is a nocardiosis; is a Bacterial Skin Diseases
Evidence codes: ISO sequence orthology

Genes annotated directly (3):
- Tlr4 (toll-like receptor 4): ISO PMID:21205004
- Tlr2 (toll-like receptor 2): ISO PMID:21205004
- Comt (catechol-O-methyltransferase): severity, ISO PMID:20184498
